Gene list: hsa-miR-379
Species: Homo sapiens
Database: Harmonizome dataset TargetScan Predicted Conserved microRNA Targets
Description: microRNA 379. microRNAs (miRNAs) are short (20-24 nt) non-coding RNAs that are involved in post-transcriptional regulation of gene expression in multicellular organisms by affecting both the stability and translation of mRNAs. miRNAs are transcribed by RNA polymerase II as part of capped and polyadenylated primary transcripts (pri-miRNAs) that can be either protein-coding or non-coding. The primary transcript is cleaved by the Drosha ribonuclease III enzyme to produce an approximately 70-nt stem-loop precursor miRNA (pre-miRNA), which is further cleaved by the cytoplasmic Dicer ribonuclease to generate the mature miRNA and antisense miRNA star (miRNA*) products. The mature miRNA is incorporated into a RNA-induced silencing complex (RISC), which recognizes target mRNAs through imperfect base pairing with the miRNA and most commonly results in translational inhibition or destabilization of the target mRNA. The RefSeq represents the predicted microRNA stem-loop. [provided by RefSeq, Sep 2009] (NCBI Entrez Gene Database, 494328)
Link: http://www.targetscan.org/cgi-bin/targetscan/vert_70/targetscan.cgi?mirg=hsa-miR-379
Set type: microRNA
Association: target gene-microRNA associations predicted using conserved miRNA seed sequences
Measurement: association by computational motif search

Genes (93):
KNG1 CDKN2AIP EIF4G2 PDK1 HLCS CCNB1 UBE2E3 MTM1 LPGAT1 SLC20A1 ZBTB26 PCGF5 YARS1 MAP3K2 TNRC6B GDF6 ADGRL3 TENM1 SLC19A2 LIN28B DDX52 PXT1 AAK1 MTMR2 DNAJC30
FIGNL2 KLHL14 LZTS3 ALG10B HOMER2 RAPGEF5 PCDH17 UBE2Q1 PDE2A FLT3LG TXLNG ZCCHC3 SCRT1 IGF1R ELMOD2 HECW2 TOMM20 WASL EDN1 NHLRC1 MBNL3 LINGO2 TBC1D15 FOXF2 CCNYL1
LRRC8C HSPA5 KATNAL1 EHMT1 RIMOC1 MAP3K1 MACF1 MATCAP1 FOXP2 EPX FBXO32 GPR173 ADAMTS15 HTR2C OLFM3 HTR1D ZFAND5 CACFD1 RAB39B BAZ2B SH3GLB1 ARRB1 USP46 ERBB4 EDEM3
DCP1A H3-3B IFNLR1 ARHGEF17 PCGF3 MYO10 NFATC3 INSR ZNF362 ARFGEF2 RAPH1 STRN CUX1 HYCC2 PITPNM3 NFIA XYLT1 NFAT5
